# Desmosterolosis ORPHA:35107

Organism: Homo sapiens
Source: Enrichr library Orphanet Augmented 2021
Set type: genes associated with a disease
Resource: http://www.orphadata.org/

Genes (101):
- CEP170B (centrosomal protein 170B)
- DHCR7 (7-dehydrocholesterol reductase)
- RHBDF1 (rhomboid 5 homolog 1)
- MVK (mevalonate kinase)
- YAP1 (Yes1 associated transcriptional regulator)
- SLC39A14 (solute carrier family 39 member 14)
- IGSF3 (immunoglobulin superfamily member 3)
- LRP11 (LDL receptor related protein 11)
- GNA11 (G protein subunit alpha 11)
- FASN (fatty acid synthase)
- ICMT (isoprenylcysteine carboxyl methyltransferase)
- B4GALT2 (beta-1,4-galactosyltransferase 2)
- SQLE (squalene epoxidase)
- TEAD1 (TEA domain transcription factor 1)
- SEPTIN8 (septin 8)
- BOK (BCL2 family apoptosis regulator BOK)
- RAC3 (Rac family small GTPase 3)
- AHCY (adenosylhomocysteinase)
- SEZ6L2 (seizure related 6 homolog like 2)
- CALR (calreticulin)
- BCAR1 (BCAR1 scaffold protein, Cas family member)
- LRP5 (LDL receptor related protein 5)
- TEAD3 (TEA domain transcription factor 3)
- CLDN12 (claudin 12)
- DAB2IP (DAB2 interacting protein)
- RTKN (rhotekin)
- B9D1 (B9 domain containing 1)
- TEAD4 (TEA domain transcription factor 4)
- NHSL3 (NHS like 3)
- MLEC (malectin)
- DHCR24 (24-dehydrocholesterol reductase)
- TBC1D16 (TBC1 domain family member 16)
- GPC1 (glypican 1)
- MEX3D (mex-3 RNA binding family member D)
- PTPRF (protein tyrosine phosphatase receptor type F)
- AGRN (agrin)
- SIX5 (SIX homeobox 5)
- SDC1 (syndecan 1)
- GPT2 (glutamic--pyruvic transaminase 2)
- PLXNB1 (plexin B1)
- CNOT12 (CCR4-NOT transcription complex subunit 12)
- CHPF (chondroitin polymerizing factor)
- ACACA (acetyl-CoA carboxylase alpha)
- TUBG1 (tubulin gamma 1)
- ZNF205 (zinc finger protein 205)
- GNG12 (G protein subunit gamma 12)
- PLXNA1 (plexin A1)
- ASS1 (argininosuccinate synthase 1)
- ZDHHC9 (zDHHC palmitoyltransferase 9)
- ARHGAP39 (Rho GTPase activating protein 39)
- ALDH4A1 (aldehyde dehydrogenase 4 family member A1)
- TLCD3A (TLC domain containing 3A)
- NR2F6 (nuclear receptor subfamily 2 group F member 6)
- ZNRF3 (zinc and ring finger 3)
- LSS (lanosterol synthase)
- TMEM54 (transmembrane protein 54)
- KCTD3 (potassium channel tetramerization domain containing 3)
- HYOU1 (hypoxia up-regulated 1)
- AARS1 (alanyl-tRNA synthetase 1)
- EIF4G1 (eukaryotic translation initiation factor 4 gamma 1)
- EPB41L4B (erythrocyte membrane protein band 4.1 like 4B)
- MSMO1 (methylsterol monooxygenase 1)
- PACSIN3 (protein kinase C and casein kinase substrate in neurons 3)
- LGR4 (leucine rich repeat containing G protein-coupled receptor 4)
- GIPC1 (GIPC PDZ domain containing family member 1)
- CYP51A1 (cytochrome P450 family 51 subfamily A member 1)
- PYCR1 (pyrroline-5-carboxylate reductase 1)
- PCGF2 (polycomb group ring finger 2)
- PTPRU (protein tyrosine phosphatase receptor type U)
- CDR2L (cerebellar degeneration related protein 2 like)
- DDR1 (discoidin domain receptor tyrosine kinase 1)
- AMOTL2 (angiomotin like 2)
- MMP15 (matrix metallopeptidase 15)
- CASKIN2 (CASK interacting protein 2)
- SEMA3F (semaphorin 3F)
- FKBP4 (FKBP prolyl isomerase 4)
- VWA1 (von Willebrand factor A domain containing 1)
- LRIG3 (leucine rich repeats and immunoglobulin like domains 3)
- EPB41L1 (erythrocyte membrane protein band 4.1 like 1)
- CD276 (CD276 molecule)
- HDLBP (high density lipoprotein binding protein)
- TMEM198 (transmembrane protein 198)
- DAG1 (dystroglycan 1)
- SPTBN2 (spectrin beta, non-erythrocytic 2)
- NCS1 (neuronal calcium sensor 1)
- SLC25A10 (solute carrier family 25 member 10)
- PTGFRN (prostaglandin F2 receptor inhibitor)
- SHB (SH2 domain containing adaptor protein B)
- FGFR3 (fibroblast growth factor receptor 3)
- PC (pyruvate carboxylase)
- RBFOX2 (RNA binding fox-1 homolog 2)
- SPR (sepiapterin reductase)
- TOM1L1 (target of myb1 like 1 membrane trafficking protein)
- C1orf226 (chromosome 1 open reading frame 226)
- JPT2 (Jupiter microtubule associated homolog 2)
- ARHGEF16 (Rho guanine nucleotide exchange factor 16)
- SCD (stearoyl-CoA desaturase)
- AP1S1 (adaptor related protein complex 1 subunit sigma 1)
- NDFIP2 (Nedd4 family interacting protein 2)
- UNC13B (unc-13 homolog B)
- GCSH (glycine cleavage system protein H)
